Organism: Schizosaccharomyces pombe
Source: PomBase single-locus phenotype annotations

Genes whose perturbation gives this phenotype (3):
- mis16 (histone H4 chaperone, CENP-A recruiting complex CENP-A chaperone Mis16): mis16-53 (unknown, Not assayed or wild type, microscopy) PMID:15369671
- mis18 (kinetochore protein Mis18): mis18-262 (amino_acid_mutation, Not assayed or wild type, Chromatin immunoprecipitation experiment) PMID:19217403
- scm3 (CENP-A histone chaperone Scm3): scm3-19 (amino_acid_mutation, Not assayed or wild type, Chromatin immunoprecipitation experiment) PMID:19217403; scm3-6 (amino_acid_mutation, Not assayed or wild type, Chromatin immunoprecipitation experiment) PMID:19217403

Phenotype: increased histone H4 acetylation at centromere central core during vegetative growth
A cellular process phenotype observed in the vegetative growth phase of the life cycle in which histone H4 acetylation occurs to a greater extent than normal at the central core of centromeric regions.
Identifier: FYPO:0003415
Synonyms: increased histone H4 acetylation at centromeric central core during vegetative growth
Parent terms: is a increased histone H4 acetylation during vegetative growth
